GO term: UTP-monosaccharide-1-phosphate uridylyltransferase activity
Species: Sus scrofa
Database: Gene Ontology annotations
Description: Catalysis of the reaction: UTP + a monosaccharide 1-phosphate = diphosphate + UDP-monosaccharide.
Identifier: GO:0051748
Synonyms: UDP-monosaccharide diphosphorylase activity; UDP-monosaccharide pyrophosphorylase activity
Parent terms: is a uridylyltransferase activity
Child terms with annotated genes: UTP:glucose-1-phosphate uridylyltransferase activity (1)
Aspect: molecular function
Evidence codes: IEA electronic annotation

Genes annotated directly (1):
- UGP2 (UDP-glucose pyrophosphorylase 2): enables, IEA
